microRNA set: Adenocarcinoma gastric
Species: Homo sapiens
Database: miEAA, MNDR precursor

microRNAs (4):
- hsa-mir-155
- hsa-mir-23a
- hsa-mir-375
- hsa-mir-449a
